Factor: RCOR2 (REST corepressor 2)
Species: Homo sapiens
Database: ChIP-Atlas target genes
Method: ChIP-seq peaks within 1 kb of the transcription start site, averaged over public experiments; at most 1,000 genes are listed

Genes ranked by mean peak score (1000):
NPAS4, MTRNR2L2, MTRNR2L8, XKR7, PDE4A, KXD1, IQSEC3, ZNF335, SACK1D, UBFD1, EARS2, UEVLD, AHCY, FXN, PSMD9, HPD, NLRX1, MRPL45, SLC45A4, OSCAR, NDUFA3, ZDHHC12, FUT5, TDRD7, GREB1,
HTR5A, IRF9, CPPED1, SPHK2, RPL18, CELSR3, PHETA1, CTDSP1, SPAG4, KIFC3, RC3H2, ATG16L1, ASGR1, RFX1, SLC12A4, CA5A, METTL14, RAB37, GCKR, FNDC4, CSTF1, AURKA, NKD1, NRL, DCAF11,
MIA2, ISOC2, SEMA4B, AARS2, RNF24, RPS14, GRK6, USP35, KCTD21, TJP3, CFAP54, CHST12, GLRA1, TRMT1, GAMT, RAB17, POLR3E, ADRM1, DYM, IPO4, CDAN1, KIF16B, TFB1M, PRMT5, RCL1,
SMN2, SMN1, LRP10, WDR74, TMBIM1, CAPG, KPNB1, NEURL2, CTSA, TCTN3, SPOCD1, NR6A1, GTF2H4, PIKFYVE, KANSL3, ZCCHC4, POLR2D, CLRN2, TRIM74, CDC25B, CBY3, SLC25A20, SETD1A, MAST3, ZNF668,
ZNF646, TIMM9, KIAA0586, RHBDD1, IRS1, SMCO4, H4C3, SLC29A3, LUC7L2, FMC1-LUC7L2, UGT2B10, C16orf95, PDRG1, C19orf25, ITPK1, HPR, SLC7A2, H4C12, BCAS1, NHLRC1, LPIN3, SNRNP25, POLR3K, NLRC4, ACSM1,
SPATA2, CHGB, VPS37D, SMG8, CPLX2, SRRD, HPS4, VNN3P, SULT1A4, SULT1A3, AGMAT, NEMF, NDUFS7, STX16, H6PD, TCEA2, SGSM1, HAL, RABL3, GTF3C3, GTF2E1, SPOP, TP53RK, TKT, LARP1,
PAK4, SCFD1, RNF183, MED23, KRTAP3-1, RPL6, ACOX2, GDPD3, PRMT1, NAT8, ZDHHC24, ACTN3, ETV4, CFB, FAM186A, DRG2, ALG1, ZNF443, SH2D5, LHFPL5, POFUT1, PLAGL2, SF3B6, FAM228B, TTI2,
TPRA1, MCM2, TMPRSS9, HP, RPS29, SNUPN, RAB5IF, LOC107986453, CRLS1, ZCCHC14, SCML1, SLC7A6, TTC31, GDAP1L1, ADGRG3, TBL1X, C2, DEAF1, CHN2, SRCIN1, SYNJ2, SEC14L4, PPP1R9A, TMEM9, PDLIM7,
ZCCHC3, L1CAM, ACTA2, SRPK1, RNF19A, MRPL38, HMGN4, PKP4, PPP1R13L, MOB4, HRCT1, KDM3A, SSUH2, FAM107B, STK38L, UTP14C, IL1RAP, DST, CUEDC1, BEND6, TTC3, SAXO2, HEATR5A, EFL1, CENPA,
SRXN1, RBM5, PI4K2A, FGA, F2, RPL36, PGC, FCHO1, TUFM, SH2B1, HPCAL1, RPS15, CYB5R4, TRIB1, PPARGC1A, BARHL1, TMEM242, SOAT1, SLC19A3, G6PC3, ZSWIM4, MTCL2, GPCPD1, ZSCAN12, WASHC2C,
TMEM80, RPL27, CCR6, TANK, SLC25A51, MIS18BP1, ARNT, RABGGTA, PNPLA6, PPP6R1, E2F6, IFT38, ZNF234, TM4SF5, CYP8B1, CX3CL1, CABLES2, NEK2, CDK5RAP1, GFOD1, WDR36, POLG, LZTS3, IL15RA, COMMD2,
UAP1, INTS12, GSTCD, EEF2K, TMEM14B, FBXL19, UBE2Q1, CBS, AHSG, GINS1, ANKS4B, LITAF, KRCC1, STAT3, HEATR3, FAM167B, DLC1, ACSL5, FASTKD1, ZNF391, CES1, NR0B2, C8A, PLEKHM3, FOXN2,
APOB, GTF2H2C_2, ANPEP, TCF3, UBOX5, SYN3, NEU4, FASTKD5, JAML, AGT, SF3A3, VTA1, NME1-NME2, NME1, NMBR, DAGLB, ARHGAP45, BCL9L, SSC4D, LDAH, ILRUN, AJUBA, UBE2L3, PPM1H, IFIT3,
ZZEF1, ZNF286A, RFFL, CYB5D2, CCAR2, ANKRD13C, H4C4, PUS10, PEX13, HNMT, GTF2H2, GLTPD2, DHRS13, CCDC22, PROCA1, DHX16, COMT, COASY, CDKL4, ARHGEF1, ARAF, ANLN, RNF213, POLDIP3, DAAM1,
CLPB, UNC93A, RBM25, CFAP36, MRPS5, LGR5, CCN2, TERF2, ZNF606, TMC7, MTHFSD, FYB2, RFC1, EPS15, VTN, TIMM22, SLC7A6OS, PTPN1, PRMT7, MEGF9, C3orf86P, TJAP1, SRARP, NDUFAF1, H4C15,
H4C14, PACSIN2, TXNDC11, TCIRG1, MRPL44, IL1RN, H4C11, CDIP1, SNRPB, NGEF, GORASP2, GADD45B, CCL20, SLC35B1, LCK, KRTAP2-3, HOOK1, HAAO, GTF2H2C, CYP4V2, OSGEPL1, LEMD3, KYNU, VPS37C, SRPK2,
NID1, XRN2, TBX6, HNF1A, AP3S2, TM9SF1, NAE1, G2E3, MOGAT3, IL33, WHR1, OSBPL6, NCOA6, HLA-E, DXO, TXNIP, SLC51B, KNL1, CYRIB, ADAMTSL5, SLC44A1, RAC1, INO80C, INAVA, MYDGF,
HIBCH, TOR1A, CD2BP2, TSC1, SPPL2A, PCK1, ILF2, GFI1B, ARSB, ZNF444, STX4, SORBS1, P4HA1, ELOVL2, ZBTB45, TMEM101, RIN2, VPS33A, PGBD2, DCAF10, CILK1, PFDN4, TRIM44, THAP10, LRRC49,
AP1AR, PSMF1, NTAN1, NSUN5, DEPDC5, APOM, VPS52, RPS18, MKNK2, DGAT2, CYLD, DHX8, PSMD14, KANK2, SCAP, RIOX1, PKLR, PIGBOS1, PIGB, FERMT1, C4B_2, C4B, UBA52, TMEM98, CFDP1,
ANKRD1, RBL1, G6PC1, C12orf57, ARL6IP1, NFKBIA, CWC25, ANXA9, TPM4, PGPEP1, EXD1, EFEMP2, DCLRE1B, CRKL, CHP1, AP4B1, SEMA4G, FGGY, TMC6, SIRT5, EEIG1, ANAPC11, ALYREF, MOB1A, SEPTIN9,
PLS1, NDUFB4, MOB3A, IZUMO4, ADPRHL1, PSMD3, CCDC83, VKORC1, TRIP4, RPS6, CNTNAP1, CCR10, CCDC88A, TREX1, RBM45, PDE12, GINS3, CASP10, SWSAP1, PTCHD4, NOC3L, MATCAP2, ZNF764, TCF12, SUCLA2,
SNRPB2, SH3D19, RNF43, ZMYND8, TATDN3, SCAF11, RPL38, NSL1, BATF2, SSBP1, PTK2B, CCDC107, ZNF142, TBL3, SIRT4, SHFL, BCS1L, SOAT2, PELATON, PARP2, KIF13A, KATNA1, VPS29, SURF6, RAD9B,
FUCA2, DMAC2, CDK5RAP3, BNIP1, STAT1, SORT1, PRRG2, OPA1, NOSIP, GPR35, AMBP, SNRPC, PLK1, KPTN, FAM220A, FAM117B, NOL7, DDX1, CAMLG, ZNF548, MYADM, EPB41L4B, BAIAP2, LRRC59, CRK,
SLC25A36, LPIN2, HDAC2, CSTPP1, PAFAH2, NEDD1, MRPL33, MAD2L1BP, TMEM179B, RIPOR3, PPCDC, GTF2H5, GALK2, ERLIN2, CLDN14, AKT2, UQCRQ, GDF9, FUT6, ATP5MC2, SVIP, DDX18, ACBD4, SOCS7, KDM1A,
IRF5, GON4L, F10, BRAP, ACOT7, ACAD10, A2M, ESCO1, ZMPSTE24, RAD21L1, PDCL, MBTPS2, CRTC1, BCAR3, ZNF799, ZFYVE27, SMYD5, MMP15, MEGF8, FKBP7, DNMT3A, CLK3, ZC3H12D, ZNF791, ZNF490,
TSKU, SCAND1, LDLRAD4, HECTD1, ASF1B, ACYP2, ZSWIM1, RPL23, PCGF5, ZNHIT1, USP36, TK1, SMU1, PTPRA, PLOD3, PDE4D, NCOA7, HDAC1, CNTRL, C5, VIL1, MTIF2, ESYT3, TDP2, SLC27A4,
FGD4, ANKRD18A, ACOT13, ZBTB21, WDR11, NUF2, DENND2B, CXorf58, ZNF638, UMPS, INTS5, TAF1C, SHANK2, RGPD8, RGPD5, NRSN2, NDUFB7, METTL9, IFNGR1, MST1, CIDEC, ALKBH2, TMEM186, PRRC2B, PMM2,
ING4, ASXL2, PLXNC1, MARCHF7, TRIM50, TMUB2, TMA16, LOX, ABHD16A, MXRA7, GSTA4, ERLEC1, DHRS2, CCDC124, ASB3, VARS1, TMCO6, NOTCH2NLC, NCOA3, SLC60A2, DHDDS, UBE2O, TPD52L2, TMEM208, FBXL9P,
GRAMD1A, DHRS3, DEF6, CHD8, AANAT, ZBTB38, TRAPPC6B, PLIN3, MTR, ITGB3BP, EFCAB7, CYB5R3, UGT2A3, TIPARP, HSPE1-MOB4, HSPE1, HSPD1, H4C5, EDEM2, CCNC, RBBP5, ZNF165, TTC23L, SYT11, PLEKHG2,
LOC110384692, FGL1, C4A, ZSCAN25, PKMYT1, MFF, TRAPPC3, RRN3, PRELID2, PPP1R3C, POLR1H, H2BC15, H2AC15, WNK4, IQGAP2, HINT3, H4C8, EFTUD2, DNAAF19, POLR2J3, PIH1D1, BAZ2A, RPL24, GTPBP2, DGKD,
ABLIM1, TENT5B, SKIC2, NELFE, INTS4, CUL9, WDR43, DPP9, CPVL, ASB6, TBX3, STMN3, NFATC3, ICAM1, SELENOP, H2BC5, FANCL, TUBGCP3, SNX17, SEC14L1, RIN1, RAB1A, LAMTOR5, EIF2B4, UQCR11,
PCYT2, DDX19A, CCDC117, UTP3, IFT56, EIF3F, ZNF547, TRAPPC2B, TF, LRRC27, HSD3B7, HDAC5, RARS1, OXA1L, NR1I3, BDH1, AKAP10, SLC13A3, PTK6, LYPLA2, TRMT6, SLC26A1, RABEP1, NFE2L2, MCM8,
KDM8, IL32, ABCA3, VPS16, PSMD4, PPP1R11, POLR2C, PCED1A, PANK1, LOC112694756, CDC14B, APMAP, TCFL5, SERPINF1, SDHAF3, MRPL19, JUP, TIPE1, TIGD2, SERPINA10, COX16, SQSTM1, MGAT4B, DHX40, KAT5,
FBXO31, TSSC4, PMPCB, PCGF2, NOMO3, NOMO1, MTF2, MOV10L1, FITM2, DUS2, DDX28, CDK12, CAMK1, ATF7IP, TIGD1, NOB1, MBNL2, EIF4E2, ATXN2L, AAR2, SUPT7L, SLC4A1AP, SDR39U1, RNASEH1, TMEM181,
H3C4, H2BC7, H2AC7, C2CD5, SLC33A1, DRC7, TTR, SPC24, RPL5, RND1, NGDN, MAPK14, EPHA10, CLYBL, TM4SF1, SERPINA1, SDCBP2, MRPL58, KIAA1586, STK4, ZNF24, RBM17, NCLN, ZKSCAN2, OXSR1,
FDX2, SRP19, SPAG16, SOS1, MRPS23, RPL31, RAB4B, PPIA, MTERF1, MDM4, KRTAP10-4, FZD1, ACAD9, HEMK2, IDH3B, FDXACB1, CCR7, CFAP68, ASPH, SNRPE, RNASET2, RAD23A, PSMC4, PIK3R3, ZNF442,
RILPL1, LYL1, HUS1, GDF15, DDX19B, BIRC5, SHLD1, RELB, PPM1D, NUCKS1, MC1R, LEAP2, ISG20, FAM227B, DTWD1, CDC73, BLTP3B, THUMPD1, ST18, SLC25A13, SF3A2, RETSAT, PLEKHJ1, NBPF1, C3,
USPL1, RTKN, MAPK8IP2, HMGB1, CITED2, SP5, SLX1B, SLX1A, RABGEF1, PABPN1, BOLA2B, BOLA2, ATG4D, ZNF184, TNFAIP3, NOL11, FAHD2A, ABCC6, SUSD2, RCCD1, HBS1L, FER, FABP1, UIMC1, SST,
SLC25A21, RASSF10, PPP1R7, PLEKHG6, PASK, NANP, ITFG2, EIF3C, STK40, RPS7, RANBP2, PTPN4, DNAJC22, SPON2, OGDHL, MAZ, DBF4B, YAE1, SNAP25, ZSCAN16, HNRNPD, EIF3CL, TMEM14A, RBKS, PCYOX1L,
GPER1, CCDC42, BORCS7, BABAM2, AMN, TINF2, MDP1, GRPEL2, EVI5, DDX42, CCDC47, TPGS2, RGPD2, RGPD1, RCAN1, NDUFAB1, LSM2, GRB7, FMC1, VPS4A, SLC30A6, RPN2, POLM, NEDD9, WDR38
